# GDP-fucose import into Golgi lumen

Organism: Macaca mulatta
Source: Gene Ontology annotations
Aspect: biological process
Evidence codes: IBA biological aspect of ancestor; IEA electronic annotation

The directed movement of GDP-fucose into the Golgi lumen. GDP-fucose is a substance composed of fucose in glycosidic linkage with guanosine diphosphate.

Genes annotated directly (1):
- SLC35C1 (solute carrier family 35 member C1): involved in, IBA; IEA

Identifier: GO:0036085
Synonyms: GDP-fucose import into Golgi; GDP-fucose transport across Golgi membrane; GDP-fucose transport into Golgi lumen
Parent terms: is a GDP-fucose transmembrane transport; is a cytosol to Golgi apparatus transport
